Organism: Rattus norvegicus
Source: Rat Genome Database disease ontology annotations
Evidence codes: ISO sequence orthology

Genes annotated directly (1):
- Slc22a12 (solute carrier family 22 member 12): ISO from ClinVar PMID:14694169

Disease: Familial Renal Hypouricemia due to Tubular Hypersecretion
Identifier: DOID:9007733
Synonyms: FAMILIAL RENAL HYPOURICEMIA
Parent terms: is a renal tubular transport disease
